# abnormal negative T cell selection

Organism: Mus musculus
Source: Mouse Genome Informatics, Mammalian Phenotype annotations of single-gene genotypes

any anomaly in the process of elimination of immature T cells which react strongly with self-antigens

Genes whose perturbation gives this phenotype (9):
- Ccl21a (C-C motif chemokine ligand 21 (serine)): Ccl21a<tm1Yout>/Ccl21a<tm1Yout> PMID:28611158
- Immp2l (IMP2 inner mitochondrial membrane peptidase-like (S. cerevisiae)): Immp2l<Tg(HLA-A/H2-D)2Enge>/? PMID:8786307
- Lcp2 (lymphocyte cytosolic protein 2): Lcp2<twm>/Lcp2<twm>; Lcp2<tm3Gak>/Lcp2<tm3Gak> PMID:18342008; Lcp2<tm4Gak>/Lcp2<tm4Gak> PMID:18342008
- Ptpn2 (protein tyrosine phosphatase, non-receptor type 2): Ptpn2<tm1Mtr>/Ptpn2<tm1Mtr> PMID:22590589; Ptpn2<tm2.1Ttig>/Ptpn2<tm2.1Ttig> PMID:22590589
- Themis (thymocyte selection associated): Themis<tm1Lov>/Themis<tm1Lov> PMID:19597498
- Tnfrsf11a (tumor necrosis factor receptor superfamily, member 11a, NFKB activator): Tnfrsf11a<tm1Imx>/Tnfrsf11a<tm1Imx> PMID:17502664
- Tnfrsf25 (tumor necrosis factor receptor superfamily, member 25): Tnfrsf25<tm1Mjo>/Tnfrsf25<tm1Mjo> PMID:11313471
- Tnfsf10 (tumor necrosis factor (ligand) superfamily, member 10): Tnfsf10<tm1Mjs>/Tnfsf10<tm1Mjs> PMID:12577054
- Vav1 (vav guanine nucleotide exchange factor 1): Vav1<tm1Tyb>/Vav1<tm1Tyb> PMID:16169499; Vav1<tm1Tyb>/Vav1<tm1Tyb> PMID:9354466; Vav1<tm2Tyb>/Vav1<tm2Tyb> PMID:16169499

Further genes annotated to more specific terms (6):
Zap70, Il2rb, Fyn, Fas, Cd40lg, Il6st

Identifier: MP:0004918
Parent terms: is a abnormal T cell selection
Child terms with annotated genes: abnormal T cell clonal deletion (6)
